RAB5C
Homo sapiens, miEAA, NPInter mature

microRNAs (20):
hsa-miR-936 hsa-miR-221-3p hsa-miR-92a-1-5p hsa-miR-300 hsa-miR-30c-2-3p hsa-miR-298 hsa-miR-30c-1-3p hsa-miR-3156-5p hsa-miR-154-3p hsa-miR-296-3p hsa-miR-3154 hsa-miR-335-3p hsa-miR-149-3p hsa-miR-3153 hsa-miR-487a-3p hsa-miR-100-5p hsa-miR-656-3p hsa-miR-2278 hsa-miR-1827 hsa-miR-381-3p
